Organism: Homo sapiens
Source: Enrichr library Rummagene signatures
Set type: gene sets mined from supplementary tables of open-access papers
Resource: https://rummagene.com/

Labelled up (104):
ACACA AKT1 AKT2 AKT3 ANLN ANXA1 AR ARID1A ASNS ATM BAK1 BAX BCL2 BCL2L1 BCL2L11 BECN1 BID BRAF CASP7 CAV1 CCNB1 CCND1 CCNE1 CDH1 CDH2
CDH3 CDK1 CDKN1B CHEK1 CHEK2 CLDN7 COL6A1 CTNNA1 CTNNB1 DVL3 EEF2 EEF2K EGFR EIF4E EIF4EBP1 ERBB2 ERBB3 ERRFI1 ESR1 FN1 FOXO3 GAB2 GAB4 GATA3 GSK3A
GSK3B HSPA1A IGFBP2 INPP4B IRS1 ITGA2 KDR KIT KRAS LCK MAP2K1 MAPK1 MAPK14 MAPK9 MRE11 MTOR NF2 NOTCH1 PARK7 PCNA PDCD4 PEA15 PECAM1 PGR PIK3CA
PRDX1 PRKAA1 PRKCA PTEN PXN RAD50 RAF1 RBM3 RPS6 RPS6KB1 SCD SERPINE1 SMAD1 SMAD3 SMAD4 SRC STAT5A STK11 STMN1 SYK TGM2 TP53 TP53BP1 TSC2 XBP1
XRCC1 XRCC5 YBX1 YWHAE

Set: PMC9065117-41419 2022 4843 MOESM5 ESM.xlsx-UP rnaseq-Gene
Study: PMC9065117
